# HLA-DRB1

Organism: Homo sapiens
Source: Enrichr library BioPlex 2017
Set type: proteins that physically interact with the named protein or belong to its complex
Resource: http://bioplex.hms.harvard.edu/

Genes (17):
- EMC6 (ER membrane protein complex subunit 6)
- HLA-DRB3 (major histocompatibility complex, class II, DR beta 3)
- HLA-DRA (major histocompatibility complex, class II, DR alpha)
- BTN2A2 (butyrophilin subfamily 2 member A2)
- LOC100294276
- RNF149 (ring finger protein 149)
- KIAA0319L (KIAA0319 like)
- SEMA4F (ssemaphorin 4F)
- HLA-DRB5 (major histocompatibility complex, class II, DR beta 5)
- EIF2AK3 (eukaryotic translation initiation factor 2 alpha kinase 3)
- CTDNEP1 (CTD nuclear envelope phosphatase 1)
- BPNT2 (3'(2'), 5'-bisphosphate nucleotidase 2)
- SQLE (squalene epoxidase)
- LOC100507714
- ITGA6 (integrin subunit alpha 6)
- CNNM1 (cyclin and CBS domain divalent metal cation transport mediator 1)
- PDE3B (phosphodiesterase 3B)
